# delayed neuronal migration

Organism: Mus musculus
Source: Mouse Genome Informatics, Mammalian Phenotype annotations of single-gene genotypes

late onset of the initiation and/or completion of the movement of immature neurons from germinal zones to specific positions where they will reside as they mature

Genes whose perturbation gives this phenotype (2):
- Nrp1 (neuropilin 1): Nrp1<tm1Hfu>/Nrp1<tm1Hfu> PMID:15545635
- Kif2a (kinesin family member 2A): Kif2a<tm1Noh>/Kif2a<tm1Noh> PMID:12887924

Identifier: MP:0014554
Parent terms: is a impaired neuronal migration
